# interleukin-8 production (GO:0032637)

Organism: Mus musculus
Source: miEAA, GO Annotations indirect mature

microRNAs (4):
mmu-miR-3082-5p, mmu-miR-466m-3p, mmu-miR-466o-3p, mmu-miR-466f-3p
